myelofibrosis
Saccharomyces cerevisiae S288C, Alliance of Genome Resources disease annotations

A myeloid neoplasm that is located in the bone marrow which results in bone marrow being replaced by fibrous (scar) tissue.

Identifier: DOID:4971
Synonyms: Agnogenic Myeloid Metaplasia; agnogenic myeloid metaplasias; aleukemic myelosis; bone marrow fibroses; Bone Marrow Fibrosis; Chronic Idiopathic Myelofibrosis
Parent terms: is a myeloid neoplasm
Evidence codes: IEA electronic annotation

Associated genes (7):
- GZF3 (Gzf3p): implicated via orthology, IEA based on Gata1 (Mmu) | marker via orthology, IEA based on GATA1 (Hsa)
- CDC42 (Rho family GTPase CDC42): implicated via orthology, IEA based on Cdc42 (Dme)
- SNT1 (Snt1p): implicated via orthology, IEA based on Ncor2 (Mmu)
- RAD10 (DNA repair protein RAD10): marker via orthology, IEA based on ERCC1 (Hsa)
- BAS1 (Bas1p): implicated via orthology, IEA based on Myb (Mmu)
- RAD3 (TFIIH/NER complex ATP-dependent 5'-3' DNA helicase subunit RAD3): implicated via orthology, IEA based on ERCC2 (Hsa)
- GAT1 (Gat1p): marker via orthology, IEA based on GATA1 (Hsa) | implicated via orthology, IEA based on Gata1 (Mmu)
